Organism: Homo sapiens
Source: Harmonizome dataset TISSUES Text-mining Tissue Protein Expression Evidence Scores
Set type: tissue
Association: protein-tissue associations from automated text-mining of biomedical literature
Measurement: association by text-mining

Genes (142):
TGFB1 SEZ6L BAZ1A DEFB4A CXCL8 TGFBR1 TNF SFTPC IL1B TGFBR2 CFTR NOS2 PDSS2 RBM5 CEBPD GRHL2 IGF2BP3 SFTPB AQP5 CYP2S1 JUNB CASP3 CAMP WNT7A TGFB2
NKX2-1 BCL2L2 CAT ARNT HNRNPD CAV1 HIVEP2 NFKBIA SMAD2 SPRY1 HMGN2 TP53 PLA2G4B JMJD7-PLA2G4B NR3C1 SPRY4 SCNN1A PLPP3 MYO10 PRKD1 NOX4 XRCC5 ABCA7 IRAK2 MMP15
JUN CDH1 ETV4 FOXM1 CNTN2 FZD9 GATA6 PROS2P NOX5 SFTPA1 FOSL1 ADAM17 WNT5B FN1 XRCC6 SOD2 NOX1 GSK3B CASP9 ALOX15 CASP8 HRK JUND GNS SMAD4
TFDP3 FZD2 ETS1 NFKBIZ PRDX2 MUC7 CYP1B1 SERPINE1 BIRC3 DDIT4 GATA5 ELANE PCCA CDC6 AGR2 AKT1 NIT1 CCND1 MLC1 WNT7B FADD HNRNPA2B1 SMAD7 RECK TOP2A
PDPN CSF2 MTA1 ACVR1B BCL3 INPP5D HSD11B2 DUOX1 ICAM1 MAPKAPK2 GSN SLC30A1 GLB1 MX2 TJP1 ACVR2A HMOX1 SP3 DECR1 DEFB1 CTSL SMAD3 TGFB3 MSMB MAPK8
SMAD5 LCN2 IGFBP4 TLR3 GADD45B IL6 ADAM10 P2RY2 CLDN1 CLDN7 ERBB3 GRB2 EGFR CDC42 IRS1 PTPN11 KRAS

Set: lung epithelium cell line
